Organism: Homo sapiens
Source: Enrichr library PFOCR Pathways 2023
Set type: genes read from a pathway figure of a published paper
Resource: https://pfocr.wikipathways.org/

Genes (9):
- IRF3 (interferon regulatory factor 3)
- IRF7 (interferon regulatory factor 7)
- MAL (mal, T cell differentiation protein (MAL blood group))
- SOCS1 (suppressor of cytokine signaling 1)
- SOCS2 (suppressor of cytokine signaling 2)
- SOCS3 (suppressor of cytokine signaling 3)
- SOCS4 (suppressor of cytokine signaling 4)
- SOCS7 (suppressor of cytokine signaling 7)
- TRAF6 (TNF receptor associated factor 6)

Gene list: PMC8045357 F1
Study: PMC8045357
